GO term: negative regulation of inflammatory response to wounding
Species: Sus scrofa
Database: Gene Ontology annotations
Description: Any process that stops, prevents, or reduces the frequency, rate or extent of the inflammatory response to wounding.
Identifier: GO:0106015
Parent terms: is a negative regulation of inflammatory response; is a regulation of inflammatory response to wounding; is a negative regulation of response to wounding
Regulates: negatively regulates inflammatory response to wounding
Aspect: biological process
Evidence codes: IEA electronic annotation

Genes annotated directly: involved in, IEA (5):
IL33, EXTL3, PTPN6, CD24, MDK
